Organism: Homo sapiens
Source: Harmonizome dataset CTD Gene-Chemical Interactions
Set type: chemical
Association: gene-chemical associations by manual literature curation
Measurement: association by literature curation

Genes (8):
CCND2, KLF4, CDKN1A, H4C16, BCL2L1, MCL1, CCNB1, CASP3

Gene set: SK-7041
Link: http://ctdbase.org/detail.go?type=chem&acc=C497103
